GO term: [4Fe-4S] cluster assembly
Species: Bos taurus
Database: Gene Ontology annotations
Description: The incorporation of four iron atoms and four sulfur atoms into an iron-sulfur cluster.
Identifier: GO:0044572
Synonyms: 4Fe-4S cluster assembly
Parent terms: is a iron-sulfur cluster assembly
Aspect: biological process
Evidence codes: IEA electronic annotation; ISS sequence or structural similarity

Genes annotated directly (6):
- ISCU (iron-sulfur cluster assembly enzyme): involved in, IEA
- FXN (frataxin): involved in, ISS
- LYRM4 (LYR motif containing 4): acts upstream of, ISS
- LOC533308 (iron-sulfur cluster scaffold homolog (E. coli)-like): involved in, IEA
- FDX2 (ferredoxin 2): acts upstream of, ISS
- NFS1 (NFS1 cysteine desulfurase): involved in, IEA
